Gcfc2 (GC-rich sequence DNA binding factor 2)
Mus musculus, TFLink, small- and large-scale evidence

Targets (1):
Egfr
